Organism: Mus musculus
Source: singleCellBase
Tissue: Brain

Markers, PMID 32783944 (3):
Myh11, Mylk, Pdgfrb

Cell type: Mesenchymal cells, Brain
Subtypes: Vasculature-associated mesenchymal cells
Papers: Single-Cell Profiling Shows Murine Forebrain Neural Stem Cells Reacquire a Developmental State when Activated for Adult Neurogenesis
